# adult olfactory receptor neuron Or56a

Organism: Drosophila melanogaster
Source: FlyBase phenotype annotations (phenotypic class, or the anatomical structure affected)

Adult olfactory receptor neuron (ORN) that expresses Or56a and Or33a (Stensmyr et al., 2012). Its dendrite transduces signals from antennal basiconic sensillum ab4 and it detects geosmin (via the Or56a receptor), which indicates the presence of harmful microbes (Stensmyr et al., 2012). Its axon innervates the DA2 glomerulus in the ipsilateral antennal lobe, then crosses the midline via the antennal commissure to innervate the contralateral antennal lobe glomerulus DA2 (Stocker et al., 1990; Stensmyr et al., 2012). It expresses sNPF (Carlsson et al., 2010). It develops from an Nab precursor (Benton et al., 2025). There are approximately 20 of these cells on each side (Benton et al., 2025).

Genes whose perturbation gives this phenotype (1):
- ham (hamlet): ham<1> (somatic clone) PMID:22197833

Identifier: FBbt:00067063
Synonyms: adult olfactory receptor neuron Or56a/33a; adult ORN Or33a; adult ORN Or56a; adult ORN Or56a/33a; ORN (Or56a); ORN ab4B
Parent terms: is a sNPF neuron; is a antennal olfactory receptor neuron of basiconic sensillum; is a bilateral antennal lobe receptor neuron; is a adult neurosecretory neuron; is a adult peptidergic neuron
